# nucleobase-containing small molecule catabolic process

Organism: Canis lupus familiaris
Source: Gene Ontology annotations
Aspect: biological process
Evidence codes: IEA electronic annotation

The chemical reactions and pathways resulting in the breakdown of a nucleobase-containing small molecule: a nucleobase, a nucleoside, or a nucleotide.

Genes annotated directly (2):
- ENTPD7 (ectonucleoside triphosphate diphosphohydrolase 7): involved in, IEA
- ENTPD4 (ectonucleoside triphosphate diphosphohydrolase 4): involved in, IEA

Further genes annotated to more specific terms (9):
ADA, DERA, ENPP4, MAPDA, NUDT1, PNP, UPP1, URAD, XDH

Identifier: GO:0034656
Synonyms: nucleobase, nucleoside and nucleotide breakdown; nucleobase, nucleoside and nucleotide catabolism; nucleobase, nucleoside and nucleotide degradation
Parent terms: is a nucleobase-containing compound catabolic process; is a small molecule catabolic process; is a nucleobase-containing small molecule metabolic process
Child terms with annotated genes: nucleoside catabolic process (9)
